Organism: Homo sapiens
Source: Enrichr library Rare Diseases AutoRIF ARCHS4 Predictions
Set type: genes associated with a disease
Resource: https://amp.pharm.mssm.edu/geneshot/

Genes (200):
ABCA9 ABCC8 ABCC9 AC000367.1 AC156455.2 ACKR4 ACSL6 ADAM33 ADAMTS2 ADCYAP1 ADGRA2 ALG14 AP4S1 ASB3 ASPA ATP1A4 BTBD7P1 C2orf81 C2orf92 C4orf36 C5AR2 CA5A CA5B CACNA1A CACNA1C
CACNA1D CATSPERG CCBE1 CCDC122 CCNB3P1 CD248 CDKL5 CFAP69 CHST5 CLDN11 CMB9-22P13.1 COLEC12 CORIN CRPPA CRX CTC-281F24.3 CTD-2521M24.4 DDR2 DMAC2L DPP6 EFEMP2 ERO1B EXOSC6 FAM163A FAM221A
FAM222A FAM76A FBLN2 FBLN5 FBXO48 FFAR4 FKBP9 FNIP1 FOXL2NB FRRS1L G6PC2 GABPB2 GLT8D2 GPR155 GSTO2 HCAR1 HELB HERC2P5 HERC2P8 HINFP HNRNPA1P54 HTN1 KB-1980E6.2 KCNE4 KCNK3
KCNV1 KIR3DX1 KLHL33 LHFPL5 LRRN4CL MARCHF11 MARVELD2 MCF2L2 MEIS1 MORN3 MPV17L MRGPRF MRLN MTHFD2P1 MXRA7 MYLK3 NEUROD1 NPFFR1 NUGGC OLA1P3 OPRD1 OR7D2 PCDHB1 PCDHGA8 PCMTD1
PCOLCE PDE6A PDGFRB PDZD7 PFKFB2 PGBD4 PHOX2A PIAS2 PKD1L2 PLA2G4C PLXDC1 PODN PPM1K PPP5D1P PRRX1 PRRX2 PRXL2C PSG5 PTEN PTGIR PTGIS RAD52 RBMS3 RECK RERG
RGS5 RHD RILPL1 RNF115 RP1-34L19.1 RP11-111M22.2 RP11-15G8.1 RP11-286N22.8 RP11-307A17.2 RP11-628J14.1 RP11-680E19.1 RP5-1000K24.2 RPS6KA5 RSPH3 SAMD12 SAR1B SBSPON SCGN SEC22B SEMA5A SHOX SLC16A7 SLC25A16 SLC29A4 SLC36A2
SLC7A14 SLC9A4 SLIT3 SMAD9 STPG1 SYT14 TBC1D24 TBX18 TCAF2 TCEANC2 TCF23 THAP5 TLX2 TMEM119 TMEM213 TMEM266 TNFRSF11B TOGARAM2 TOR1AIP2 TRAPPC2 TRIM72 TRIM73 TSLIG3C TSPAN10 TSPYL1
TTC7B TWIST1 UEVLD USHBP1 VSTM4 WHAMMP3 WTIP YIPF4 YWHAQP5 Z97634.3 ZBTB20 ZBTB25 ZBTB8A ZBTB8B ZNF26 ZNF347 ZNF483 ZNF506 ZNF527 ZNF556 ZNF557 ZNF70 ZNF793 ZNF835 ZNF891

Gene list: Chromosome 4 trisomy 4q
